Therapeutic Target Database, literature-reported target

Drugs by highest clinical status
Investigative: L-Tyrosinamide (inhibitor)

Function: Serine hydrolase that catalyzes the hydrolytic activation of amino acid ester prodrugs of nucleoside analogs such as valacyclovir and valganciclovir. Activates valacyclovir to acyclovir. May play a role in detoxification processes. It is a specific alpha-amino acid ester hydrolase that prefers small, hydrophobic, and aromatic side chains and does not have a stringent requirement for the leaving group other than preferring aprimary alcohol.
EC number: EC 3.1.-.-
Class: Carboxylic ester hydrolase
Synonyms: VACVase; MCNAA; DJ40E16.6.1; Breast epithelial mucin-associated antigen; Bph-rp; Biphenyl hydrolase-like protein (Serine hydrolase) (Breast epithelial mucin-associated antigen, MCNAA, Bph-rp), variant 1; Biphenyl hydrolase-like protein; BPHL
Gene: BPHL
Target: Valacyclovir hydrolase (BPHL)
